gga-miR-12284-5p
Gallus gallus, miRDB v6.0

Method: targets predicted by MirTarget, scored from 50 to 100; a score above 80 is most likely real

Predicted targets, score 80 to 90 (23):
ARL13B, CLIC4, FEZF2, HOXC12, ITGA3, LOC101751279, LOC427973, LUZP1, NPTX2, PLIN1, PRKG1, PTP4A3, PYGB, ROBO4, RSPH9, SLC38A12, SMARCD1, SP6, SPAG6, TFDP1, TMEM259, TNRC18, ZC3H10

Predicted targets, score 90 to 100 (9):
- SBK1 (SH3 domain binding kinase 1)
- SLC29A4 (solute carrier family 29 member 4)
- NFKBIB (NFKB inhibitor beta)
- RTN4 (reticulon 4)
- KRT5 (keratin 5)
- CHMP2A (charged multivesicular body protein 2A)
- CHST12 (carbohydrate sulfotransferase 12)
- FAM131A (family with sequence similarity 131 member A)
- PDGFB (platelet derived growth factor subunit B)

Transcript models since retired from RefSeq, score 80 or more (21):
- XM_015277937
- XM_004946512
- XM_015273064
- XM_015273066
- XM_015277945
- XM_015302690
- XM_015283710
- XM_015297586
- XM_015302691
- XM_015297599
- XM_015278708
- XM_015294111
- XM_015294113
- XM_015294361
- XM_015294110
- XM_015294351
- NM_204265
- XM_015296244
- XM_015295734
- XM_015281594
- XM_015300319
